GO term: vesicle cytoskeletal trafficking
Species: Gallus gallus
Database: Gene Ontology annotations
Description: The directed movement of a vesicle along a cytoskeletal fiber such as a microtubule or and actin filament, mediated by motor proteins.
Identifier: GO:0099518
Synonyms: cytoskeletal fiber-based vesicle localization; vesicle cytoskeletal transport
Parent terms: is a cytoskeleton-dependent intracellular transport; is a establishment of vesicle localization
Child terms with annotated genes: vesicle transport along actin filament (2); vesicle transport along microtubule (26); synaptic vesicle cytoskeletal transport (10); dense core granule cytoskeletal transport (4)
Aspect: biological process
Evidence codes: IBA biological aspect of ancestor

Genes annotated directly (2):
- CCDC186 (coiled-coil domain containing 186): involved in, IBA
- F8A3 (coagulation factor VIII-associated 3): involved in, IBA

Further genes annotated to more specific terms (30):
- DYNC1I1 (dynein cytoplasmic 1 intermediate chain 1)
- KIF5B (kinesin family member 5B)
- SYT4 (synaptotagmin 4)
- FNBP1L (formin binding protein 1 like)
- BLOC1S2 (biogenesis of lysosomal organelles complex 1 subunit 2)
- AP3B2 (adaptor related protein complex 3 beta 2 subunit)
- NDE1 (nudE neurodevelopment protein 1)
- BLOC1S5 (biogenesis of lysosomal organelles complex 1 subunit 5)
- KIF28P (kinesin family member 28, pseudogene)
- HAP1 (huntingtin associated protein 1)
- TRAK2 (trafficking kinesin protein 2)
- AP3S1 (adaptor related protein complex 3 sigma 1 subunit)
- BLOC1S1 (biogenesis of lysosomal organelles complex 1 subunit 1)
- KIF16B (kinesin family member 16B)
- AP3M2 (adaptor related protein complex 3 mu 2 subunit)
- AP3M1 (adaptor related protein complex 3 mu 1 subunit)
- KIF1A (kinesin family member 1A)
- DTNBP1 (dystrobrevin binding protein 1)
- HTT (huntingtin)
- NDEL1 (nudE neurodevelopment protein 1 like 1)
- TRAK1 (trafficking kinesin protein 1)
- ACTN4 (actinin, alpha 4)
- RUFY4 (RUN and FYVE domain containing 4)
- BICDL1 (BICD family like cargo adaptor 1)
- PPFIA2 (PTPRF interacting protein alpha 2)
- FYCO1 (FYVE and coiled-coil domain autophagy adaptor 1)
- BLOC1S6 (biogenesis of lysosomal organelles complex 1 subunit 6)
- VAMP7 (vesicle associated membrane protein 7)
- AP3D1 (adaptor related protein complex 3 delta 1 subunit)
- KIF1B (kinesin family member 1B)
